# proton transmembrane transporter activity

Organism: Pseudomonas aeruginosa PAO1
Source: Gene Ontology annotations
Aspect: molecular function
Evidence codes: IBA biological aspect of ancestor; IEA electronic annotation

Enables the transfer of a proton from one side of a membrane to the other.

Genes annotated directly (4):
- atpB (ATP synthase subunit A): enables, IEA
- atpE (ATP synthase subunit C): enables, IEA
- atpF (ATP synthase subunit B): enables, IEA
- cyoD (cytochrome o ubiquinol oxidase subunit IV): enables, IBA

Further genes annotated to more specific terms (71):
ccoO1, PA1883, nhaP, nuoL, PA1856, nuoA2, PA3739, ndh, PA1682, ccoQ1, ccoN1, cc4, nuoJ, PA1056, fruA, pntAB, PA2135, PA4136, PA1057, PA3573, ccoP2, PA5021, PA1059, atpG, PA3660,
atpC, ccoQ2, PA2068, mucK, PA1058, atpA, coIII, PA4430, PA1055, PA1697, coxA, fliI, norB, pntB, atpH, ccoN2, nuoD, cyoC, pntAA, nuoF, nuoM, PA1054, atpD, kefB, PA0846,
PA4133, nhaB, nuoG, gltP, pvcD, cyoB, lldP, PA5291, nuoB, PA2482, nosZ, PA0119, dctA, ccoO2, nuoN, cyoA, ccoP1, PA0521, PA4431, PA3963, coxB

Identifier: GO:0015078
Synonyms: hydrogen ion transmembrane transporter activity; proton transporter activity
Parent terms: is a monoatomic cation transmembrane transporter activity
Child terms with annotated genes: cytochrome-c oxidase activity (22); quinol-cytochrome-c reductase activity (2); NADH dehydrogenase (ubiquinone) activity (12); proton-translocating NAD(P)+ transhydrogenase activity (3); proton channel activity (10); solute:proton symporter activity (10); proton-transporting ATPase activity, rotational mechanism (2); metal cation:proton antiporter activity (16)
